Transcription factor: WT1 (WT1 transcription factor)
Species: Homo sapiens
Database: ChEA3 tissue library, other lower GI
Content: genes co-expressed with the factor in samples of this tissue

Co-expressed genes (300):
TSHZ3, ZNF516, LONRF2, TUB, MOXD1, JAZF1, NRP1, ATXN1, SLC39A6, GDF7, TPST1, RORB, ALDH1A2, TCF12, DZIP1, ACSS3, RCBTB1, SLFN11, ARHGAP20, ZEB1, HOXA9, ECM2, DDX5, WDR75, NLGN4X,
PLEKHH2, WDR19, TMEM39A, HOXA11, TMEM132B, SPART, PRPS2, WASF1, RNF144A, IL1R1, RBMS1, APCDD1, PRKD1, LONRF1, SOCS2, WDR35, RNF146, BEND6, ATXN10, PHTF1, MICU3, DTWD1, SULF2, APBB2, RNF150,
PLA2G7, USP46, PLPPR4, LAMA2, PRKD3, LARS1, KATNAL1, PCDHB14, PPT1, SHC4, TSLIG3A, CDC16, GLT8D1, MORF4L2, ATP2B4, SLC66A3, LAPTM4A, NAALAD2, PTGR3, PRICKLE2, RAB31, XAF1, ZNF248, LEF1, TBC1D4,
LMO4, ARHGAP21, SNCAIP, DPY19L2P1, ELOVL5, CSRNP2, PCDHB4, SLC37A3, ARMCX2, GLIPR1, PKD2, EDNRA, ANKRD33B, ATP2C1, DPY19L1, ADAMTS9, NIPAL2, GOPC, SALL1, SPIN1, CTTNBP2, ADAMTS12, STRAP, TMED10, BTBD3,
SEMA5A, AVPR1A, BIVM, FAM120C, SAMD3, HOMER1, PIK3R1, GABBR1, P3H2, WWC2, SDC2, CYP1B1, NRDC, REV3L, SAXO6, GNAI1, ZBTB1, WDR27, SLC7A6, IFI16, ATP6AP2, OSTC, RIC8B, MTCYBP14, MAP4K5,
SUPT7L, NR2F2, LLNLR-285B5.1, FNBP4, BMI1, FZD6, PCDHB12, GOLGA6L5P, SEC63, ZNF532, DIMT1, SLF2, QKI, WDR41, NR2C1, TDRD6, GASK1B, TRPC1, PWWP3B, DHX36, SLC39A10, SEC61A2, DCBLD2, AASS, POGZ,
TRAF5, E2F6, SRSF6, TXNRD3, UBE2Q2, P2RY14, SNAI2, PLCL1, DPY19L2, PRTG, AADAT, ZFP28, SOAT1, IGSF10, PRDM1, PSMD5, MSANTD2, BTN2A3P, PITPNB, MCC, POGLUT1, TXNDC15, PPP2R2C, SPIN3, TRIT1,
PRICKLE1, BTF3L4, JADE3, SYNCRIP, HOXD10, CMTM6, PRRX1, S1PR3, TMEM43, SS18, DCPH1, ZFAND5, SNTB2, PCDHB15, MAP3K12, MORF4L1, ZNF621, NLN, TSSK4, FAP, CAPRIN1, OR1H1P, KIAA1210, NAP1L1, PCDHB3,
PTPN11, PTPN13, XBP1P1, SIMC1, TRMT5, MAK16, MITF, RP1-290F12.3, CNOT8, ANXA5, ZNF146, ZNF781, SETD7, GBE1, AIDA, TMEM200A, SEPTIN2, CLIC2, TNRC6A, FNTA, CHSY3, CHST11, GREB1, WDR48, LUC7L2,
UBA3, FAM13B, SLC22A3, RSPRY1, CAMSAP2, RP11-686D22.3, USP48, STRADA, TMEM263, ZFYVE16, NFYA, BPNT2, ZKSCAN8, CDK2AP1, INTS13, GREB1L, KATNBL1, PRKAR1A, TEAD1, ATP8A2, KLF8, PABPC4L, FHIP2A, IFT80, CBFB,
RAB6C-AS1, GTF3C4, AC136352.3, GYPE, CCDC117, RUNX1T1, SLC25A12, PABIR1, CTC-493P15.2, B4GALNT1, SLC36A4, IL15, ST6GAL2, TSEN15, DMTF1, CLK4, RHOQ, GRIA1, KLRC1, SMARCA1, HSPA13, RP11-522B15.6, ZFP69, CNKSR2, CATSPERE,
WDR5B, ORMDL1, SSR1, CEP95, RECQL, RP11-192M23.1, HSDL1, CHSY1, MYOF, TBX3, LPAL2, TMED8, SELENOF, OSBPL9, AACSP1, CDH12P2, NUDT13, BMAL1, ZNF449, ZNF84, MEX3B, KLHL9, CLIP4, RUFY3, RP11-488L18.6
